Gene set: Neoplasms, Germ Cell and Embryonal
Species: Homo sapiens
Database: Harmonizome dataset CTD Gene-Disease Associations
Link: http://ctdbase.org/detail.go?type=disease&acc=MESH:D009373
Set type: disease
Association: gene-disease associations by manual literature curation
Measurement: association by literature curation

Genes (16):
DMRT1, GDF3, ATF7IP, CD9, KITLG, DPPA3, SLC2A3, POU5F1, PHC1, ERCC4, ERCC1, NANOG, SCNN1A, TOP2A, GSTP1, BIRC2
